# Lymphoblastoid BTO:0000773 X127.126 HM21.GM15510

Organism: Homo sapiens
Source: Enrichr library ProteomicsDB 2020
Set type: proteins with high abundance in a cell line or tissue by mass spectrometry
Resource: https://www.proteomicsdb.org/

Genes (680):
ENOPH1, RABL3, ITPK1, HLA-E, ANKRD27, ALDH6A1, ACAP1, MRPS16, SLC9A7, ARID4B, PAPSS1, RBBP9, ELMO1, VRK1, XPNPEP1, CXorf38, HP1BP3, CYBB, DHDDS, MRPL43, RRS1, DNAJB12, S1PR4, CIAO1, CREB1,
MAGED1, NUFIP2, PLD4, PEG10, FTO, TUT7, CDK5, IKZF2, SEPTIN1, PLSCR3, TBC1D17, USP39, TNRC18, PDCL, TRADD, PLXNA2, SIT1, ADNP, POU2AF1, INTS3, SYNRG, CDK2, SRP68, ATP6V0D1, ACOT13,
PPP1R16B, SUZ12, BRF1, NAA35, METTL14, PLEKHA2, EXOG, STARD13, ZBTB2, RBM6, IPO9, RAB3GAP1, SENP6, CUL3, PRKAG1, CHD3, STX8, GGA1, MRPL13, UXT, HMBS, JADE2, GLDC, BRK1, POLB,
SLC15A4, DERA, DOCK2, MED1, HTT, SLIT1, MORF4L2, CASP6, CDC27, CENATAC, LONP1, RSBN1, MAD2L1BP, NCKIPSD, MAPK12, GOLGA3, RANGAP1, ARHGAP17, CD274, NIT2, ZC3H13, PTEN, RGS14, ANKZF1, PRKRA,
CDK7, PIP4K2B, LIPE, TBC1D10B, UBAP2, DIP2B, USP7, PREP, IDE, NUP98, GET4, ENY2, SSBP2, EPC1, PUDP, RNF213, SLC43A3, ARCN1, DNAJC2, MAP3K4, NDEL1, METTL16, BAK1, ACBD5, DRAP1,
AGL, EBNA1BP2, TMEM41A, YTHDF1, NAA15, U2SURP, KIF21A, BATF, HECTD3, CDK11B, SNX1, CCDC50, KDM3A, DDX23, NUP88, GRK2, ZFR, ATG2A, AK6, PREX1, PHF21A, ECHDC1, GTF2A1, MT-ND3, VPS53,
FLII, CP, UBE4A, BOP1, WDR11, PDK3, NEMF, REL, TTC7A, IRF7, CEP85, BARD1, PPP2R5D, ZNF609, ETV2, TRMT61B, WBP2, CHUK, MED6, LMTK2, F9, SNUPN, TMX2, CYP51A1, LYPLAL1,
TMC8, TYK2, GINS3, PPFIBP2, CCR7, SAE1, ASMTL, GOLPH3L, CLPP, NAPG, KDM6A, MGAT2, UBE2V2, MECR, THOP1, NFXL1, CERS4, RAB35, CD22, PRIM2, ANKHD1, NCKAP1L, VAC14, ATPAF2, INTS5,
ATP1B3, CNOT1, METTL17, KDM3B, MLH1, ARG1, ICMT, MX2, ZNF384, QRSL1, BCAT2, ASCC2, REST, CRLF3, LATS1, FBXO11, ALOX5, TBC1D2B, DMAP1, GALK2, PIK3R1, PAPOLA, LIME1, CD79B, KLHL34,
OAS3, PNKP, DIMT1, PGK2, TOR3A, RABEP1, IGSF8, LRBA, ARHGAP27, RBCK1, GADD45GIP1, TNPO2, RAB3GAP2, URB2, PHC2, PIGT, RRM2B, SF3B3, SREBF2, MIMS1, RFT1, AP1S2, STT3A, KDM4B, PRPF3,
FHIT, NCF4, CEP152, POLD4, DNM1L, SLC7A11, PPP4C, STK38L, NUP160, NAPSA, GGH, NAA25, PITRM1, SUCLA2, OSBPL9, SLC25A4, RFC4, RNF31, EIF2B2, TPD52, NSL1, AURKA, STX5, RGS3, NDUFS1,
CDC23, GPATCH8, SPRYD4, UTP18, THUMPD1, IRF3, MYH11, POLR1C, F11R, RALBP1, RALGAPA1, TTC27, OXSR1, GTF2IRD1, GAK, NDUFA9, ZNF143, STAT6, WDFY4, TM9SF3, MED28, XPO5, TPCN1, ZBTB11, LNPK,
MAPKAPK5, ANXA11, SAMD1, NDUFB5, FAM184A, CBL, ARHGAP10, VPS4A, SKIC2, PPP2R5E, PSMD8, RGL2, DPAGT1, USP40, VIPAS39, DTYMK, KDM5A, GRK3, POLE3, SIK2, FAF1, PMVK, PTK2B, NCOR2, OAS1,
PRKD3, CPSF7, XRCC4, BRAF, FCRLA, USF1, DYNC1LI1, ADAP1, HGS, NELFA, CD70, USP30, METTL8, KTI12, GOLT1B, ELF1, PHF12, CSTF3, RPAP3, IL2RG, ATP13A1, EPS15L1, PARP4, RRP9, BLMH,
ARHGEF7, MOGS, LYSMD2, PPP2CB, RNGTT, GOLGA2, PPP1R18, PUS1, GSTM2, GPATCH4, RELB, ARHGAP39, RABGGTA, HLA-F, SOAT1, MARK3, CAMK4, THOC5, MAP3K5, SIRT2, MANSC1, NCBP1, MMAA, RNMT, UMPS,
ITGAL, AP1B1, KIF5A, SCO2, GORAB, ABR, ITGB7, MRPL37, WDR89, GAR1, H1-1, CASZ1, SUPV3L1, THOC1, STAU1, TPK1, AHR, SIPA1L1, MLLT1, TMCC3, CHAMP1, RAB9A, IDI1, PSD4, ACADS,
EXOC1, POLR3F, PATL1, PCYT1A, IFIT3, LRCH1, PARP12, SIPA1, TEX10, PMM2, SNAPIN, HPS6, IFI44, DAXX, AKAP17A, CWC22, GMIP, GMPR2, CHID1, KEAP1, CCDC90B, BYSL, AHDC1, RMDN1, MIEF1,
TBC1D5, NUP205, TMEM160, SLC25A12, PRKCD, IMP4, TTC9, MRPL35, ACAD10, IRAG2, TMBIM6, WDR41, MKNK2, PARP10, ARL1, CAMSAP1, ASCC3, RBM15B, IK, CLPX, RER1, MRPS9, SAMSN1, STIM1, PTTG1IP,
PITPNA, FOCAD, JAK3, TAOK3, RWDD1, ALG1, MEF2D, MEAF6, SH3KBP1, SETD3, LARP6, TIPRL, SPTLC2, CSPP1, CCND2, PEF1, CSTF2, DDI2, NCAPD2, TRIM21, PHKA2, CD53, POLR2C, CAMK1D, HAUS4,
HEXA, DDHD1, SEC24C, MTFP1, SRA1, IRF2, CNOT2, TXNL4A, RIOK3, MRPL47, ACTR10, SLC25A17, WTAP, CUL4A, CORO7, SMU1, DDX19A, TRAF2, AP3B1, MRPL41, SEC24B, ZBED1, IFI44L, SNF8, SLC12A9,
COMMD10, SNRPB, STK24, DDX56, BRD4, TRERF1, SNX20, GIMAP2, SART3, DIS3L, ZNF638, STAMBPL1, BCOR, UBE3C, GIT2, DHX38, INTS2, UBA6, IGHG3, IRF9, OSBPL8, LARP1, EHBP1, RARS2, SMARCA2,
SRSF5, RTCA, VEZT, CLK3, GSTCD, TMEM208, DLST, PWP1, ZC3H11A, SKIC3, UBL7, ADAT1, RINT1, TNRC6C, RBM28, LPCAT1, RCL1, GFER, CCNA2, IWS1, NAT1, TCERG1, UFL1, CBFA2T2, ARIH2,
RAB4B, PRPF6, ATG4B, EIF4ENIF1, RPL37, POLR2G, NSF, INPP5D, HK2, SLC25A20, REEP5, USP18, ZCCHC8, DHX16, PPCDC, ACTR1B, RASAL3, POLR3C, DHX37, CIAPIN1, SYNE3, NSA2, GCDH, NDUFA7, CC2D1A,
DLGAP4, TRIM22, DHODH, B4GALT1, TIMM44, TTC21B, NUDT19, PES1, LTV1, BAG5, COG5, ROS1, TRABD, ITGB8, USP9X, ARHGAP30, NEK9, SLC38A5, TRIM26, COMMD4, MAEA, EIF4G3, GEMIN2, MYO1E, GNL3,
STX10, LSM14A, GTPBP1, MRPL55, HEATR1, BAP18, SASS6, EVI5, GTF2B, LYST, VPS39, RNF40, VPS33B, ZCCHC9, AGTPBP1, RFC5, ATP6V1G1, PPCS, RBM17, INTS7, TARBP1, TBC1D22A, MALT1, DENND4B, DNAJC7,
ECE2, FBXO7, EVI2B, WDR91, FASTKD5, FCER1G, CCM2, R3HDM1, OSGEP, STK17A, NCBP2, KIFAP3, DBT, GNL1, LMF2, PPID, HTATSF1, PAN3, SYMPK, MNAT1, ATP5ME, EPHB6, USP47, TTC39A, SFT2D3,
ELOVL5, GSPT2, THEMIS2, OAS2, CCDC25, NDUFB7, ARID3A, GATAD2A, UTP3, SNX14, SGPP1, FADD, TBX3, RECQL, FAAP100, PDHX, CALCOCO2, PLA2G4A, NOL9, SCO1, SCAF11, VAMP7, POLI, SDAD1, MRPS26,
PPP2R2D, ALG2, USP48, COG6, SSU72
